Organism: Caenorhabditis elegans
Source: Alliance of Genome Resources disease annotations
Evidence codes: IEA electronic annotation

Associated genes (1):
- eat-3 (Dynamin-like GTPase OPA1, mitochondrial): implicated via orthology, IEA based on MGM1 (Sce); IEA based on OPA1 (Hsa)

Disease: mitochondrial DNA depletion syndrome 14
A mitochondrial DNA depletion syndrome that is characterized by severe lethal infantile mitochondrial encephalomyopathy and hypertrophic cardiomyopathy, with hypotonia and peripheral hypertonia with opisthotonic posturing, as well as feeding difficulties and profound neurodevelopmental delay, and has material basis in homozygous mutation in the OPA1 mitochondrial dynamin like GTPase gene on chromosome 3q29.
Identifier: DOID:0080336
Synonyms: mitochondrial DNA depletion syndrome 14 (cardioencephalomyopathic type); mitochondrial DNA depletion syndrome 14 (encephalocardiomyopathic type); MTDPS14
Parent terms: is a mitochondrial DNA depletion syndrome; is a mitochondrial myopathy; is a mitochondrial encephalomyopathy
